# PD001614

Organism: Homo sapiens
Source: Probes & Drugs

Targets (15):
- SMN1 (survival of motor neuron 1, telomeric): biochemical pActivity 4.45
- CYP19A1 (cytochrome P450 family 19 subfamily A member 1): biochemical pActivity 8.7
- KDM4E (lysine demethylase 4E): biochemical pActivity 6.1
- HSD17B10 (hydroxysteroid 17-beta dehydrogenase 10): biochemical pActivity 5.1
- GUSB (glucuronidase beta): biochemical pActivity 4.86
- CYP3A4 (cytochrome P450 family 3 subfamily A member 4): biochemical pActivity 5.1
- MPO (myeloperoxidase): biochemical pActivity 5.24
- MAPK1 (mitogen-activated protein kinase 1): biochemical pActivity 5.0
- AKR1B1 (aldo-keto reductase family 1 member B): biochemical pActivity 4.87
- IP6K2 (inositol hexakisphosphate kinase 2): biochemical pActivity 4.74
- QPCT (glutaminyl-peptide cyclotransferase): biochemical pActivity 4.34
- MAOB (monoamine oxidase B): biochemical pActivity 7.52
- ALDH1A1 (aldehyde dehydrogenase 1 family member A1): biochemical pActivity 5.05
- HPGD (15-hydroxyprostaglandin dehydrogenase): biochemical pActivity 5.0
- MAOA (monoamine oxidase A): biochemical pActivity 7.52
